Organism: Homo sapiens
Source: Enrichr library Azimuth Cell Types 2021
Set type: marker genes of a cell type
Resource: https://azimuth.hubmapconsortium.org/

Genes (10):
CD27, CD28, CDCA7, CTLA4, ITM2A, MAF, MIR4435-2HG, TMSB10, TMSB4X, TRAC

Set: CD4+ Central Memory T 2 CL0000897
